# TACEDINALINE

Organism: Homo sapiens
Source: Probes & Drugs

Targets (13):
- HDAC1 (histone deacetylase 1): inhibitor; biochemical pActivity 6.77; cellular pActivity 6.89
- HDAC3 (histone deacetylase 3): inhibitor; biochemical pActivity 6.26
- HDAC9 (histone deacetylase 9): inhibitor; biochemical pActivity 5.59; cellular pActivity 5.42; drug target
- HDAC11 (histone deacetylase 11): biochemical pActivity 5.55
- HDAC2 (histone deacetylase 2): inhibitor; biochemical pActivity 6.82; cellular pActivity 6.08
- NCOR2 (nuclear receptor corepressor 2): cellular pActivity 6.72
- HDAC8 (histone deacetylase 8): inhibitor; biochemical pActivity 5.59; cellular pActivity 5.42; drug target
- HDAC10 (histone deacetylase 10): biochemical pActivity 5.84
- HDAC6 (histone deacetylase 6): inhibitor; biochemical pActivity 5.59; cellular pActivity 5.42; drug target
- BRD4 (bromodomain containing 4): biochemical pActivity 6.64
- HDAC5 (histone deacetylase 5): inhibitor; biochemical pActivity 5.59; cellular pActivity 5.42; drug target
- HDAC4 (histone deacetylase 4): inhibitor; biochemical pActivity 5.59; cellular pActivity 5.42; drug target
- HDAC7 (histone deacetylase 7): inhibitor; biochemical pActivity 5.59; cellular pActivity 5.42; drug target
